Organism: Homo sapiens
Source: Harmonizome dataset GO Biological Process Annotations 2015
Set type: biological process

Genes (13):
- ALKBH4 (alkB homolog 4, lysine demethylase)
- AURKB (aurora kinase B)
- BIN3 (bridging integrator 3)
- CNTROB (centrobin, centriole duplication and spindle assembly protein)
- GTPBP8 (GTP binding protein 8)
- RACGAP1 (Rac GTPase activating protein 1)
- RHOA (ras homolog family member A)
- SNX18 (sorting nexin 18)
- SNX33 (sorting nexin 33)
- SNX9 (sorting nexin 9)
- SPAST (spastin)
- SPIRE1 (spire type actin nucleation factor 1)
- SPIRE2 (spire type actin nucleation factor 2)

Set: cytokinetic process
A cellular process that is involved in cytokinesis (the division of the cytoplasm of a cell and its separation into two daughter cells). (Gene Ontology, GO_0032506)
Link: http://amigo.geneontology.org/amigo/term/GO:0032506
